regulation of neuroblast proliferation (GO:1902692)
Drosophila melanogaster, FlyEnrichr library GO Biological Process GeneRIF

Set type: genes linked to the term through PubMed papers that mention both

Genes (18):
3772492, 8680135, ban, dap, Dcr-1, dpn, E(spl)m8-HLH, erm, ey, fzy, hpo, Imp, Lkb1, N, Syp, tll, wts, yki
